SLC25A2 (Homo sapiens): relations recorded in curated interaction databases

SLC25A2 interacts with ACTBL2 (IntAct/BioGRID) [PMID 28514442]; ANKRD40 (BioGRID) [PMID 33961781]; HERC3 (IntAct/BioGRID) [PMID 28514442]; PGAM2 (BioGRID) [PMID 33961781]; RHBDD2 (IntAct/BioGRID) [PMID 32296183].